# Myxoid/round cell liposarcoma

Organism: Homo sapiens
Source: Orphanet rare diseases and associated genes

Myxoid/round cell liposarcoma (MRCLS) is a type of liposarcoma (LS) mostly located in the limbs, with a variable behavior depending on the histological subtype. Both myxoid and round cell are distinct histological subtypes of LS.

Associated genes (2):
- DDIT3 (DNA damage inducible transcript 3): part of a fusion gene
- FUS (FUS DNA/RNA binding protein): part of a fusion gene

Identifier: ORPHA:99967
Parent terms: is a Liposarcoma
